Organism: Saccharomyces cerevisiae S288C
Source: Gene Ontology annotations
Aspect: biological process
Evidence codes: NAS non-traceable author statement

Genes annotated directly (6):
- PCI8 (Pci8p): involved in, NAS PMID:12446563
- RRI1 (COP9 signalosome catalytic subunit RRI1): involved in, NAS PMID:12446563
- YJR084W (uncharacterized protein): involved in, NAS PMID:12446563
- RRI2 (Rri2p): involved in, NAS PMID:12446563
- CSN9 (Csn9p): involved in, NAS PMID:12446563
- CSI1 (Csi1p): involved in, NAS PMID:12446563

Complexes and other annotated entities (1):
- COP9 signalosome complex: involved in, NAS PMID:12446563

Further genes annotated to more specific terms (1):
- DCN1 (NEDD8 ligase DCN1)

GO term: regulation of protein neddylation
Any process that modulates the frequency, rate or extent of protein neddylation.
Identifier: GO:2000434
Synonyms: regulation of RUB1-protein conjugation
Parent terms: is a regulation of protein modification by small protein conjugation or removal
Regulates: regulates protein neddylation
Child terms with annotated genes: positive regulation of protein neddylation (1)
